microRNA set: regulation of cellular senescence (GO:2000772)
Species: Homo sapiens
Database: miEAA, GO Annotations indirect mature

microRNAs (211):
hsa-miR-664a-5p, hsa-miR-335-5p, hsa-miR-3622b-3p, hsa-miR-6778-3p, hsa-miR-6885-3p, hsa-miR-4430, hsa-miR-4753-3p, hsa-miR-4310, hsa-miR-6511a-5p, hsa-miR-6722-5p, hsa-miR-650, hsa-miR-30d-3p, hsa-miR-27a-3p, hsa-miR-6747-3p, hsa-miR-548e-3p, hsa-miR-103a-3p, hsa-miR-30b-5p, hsa-miR-548aj-3p, hsa-miR-4514, hsa-miR-3184-3p, hsa-miR-6893-3p, hsa-miR-4768-3p, hsa-miR-3612, hsa-miR-6737-3p, hsa-miR-6738-3p,
hsa-miR-548h-3p, hsa-miR-6872-3p, hsa-miR-193b-5p, hsa-miR-152-5p, hsa-miR-4738-3p, hsa-miR-6840-3p, hsa-miR-6073, hsa-miR-548ae-3p, hsa-miR-3149, hsa-miR-3170, hsa-miR-4779, hsa-miR-26a-5p, hsa-miR-7977, hsa-miR-6787-3p, hsa-miR-6844, hsa-miR-3116, hsa-miR-3674, hsa-miR-377-5p, hsa-miR-7157-3p, hsa-miR-1-3p, hsa-miR-4772-3p, hsa-miR-5008-3p, hsa-miR-21-3p, hsa-miR-30e-3p, hsa-miR-6855-5p,
hsa-miR-6796-3p, hsa-miR-548d-3p, hsa-miR-4692, hsa-miR-655-5p, hsa-miR-4257, hsa-miR-133a-5p, hsa-miR-93-5p, hsa-miR-4423-5p, hsa-miR-1914-3p, hsa-miR-4781-3p, hsa-miR-6848-3p, hsa-miR-23a-3p, hsa-miR-30c-5p, hsa-miR-383-3p, hsa-miR-1260b, hsa-miR-3162-5p, hsa-miR-548f-3p, hsa-miR-6856-3p, hsa-miR-6764-5p, hsa-miR-623, hsa-miR-1304-3p, hsa-miR-4279, hsa-miR-1224-3p, hsa-miR-548ac, hsa-miR-335-3p,
hsa-miR-1321, hsa-miR-5571-5p, hsa-miR-1915-3p, hsa-miR-548bb-3p, hsa-miR-548az-3p, hsa-miR-940, hsa-miR-7106-5p, hsa-miR-665, hsa-miR-6734-3p, hsa-miR-27b-3p, hsa-miR-3667-3p, hsa-miR-1307-3p, hsa-miR-30a-5p, hsa-miR-6890-5p, hsa-miR-3155b, hsa-miR-6832-3p, hsa-miR-770-5p, hsa-miR-30a-3p, hsa-miR-3135b, hsa-miR-4739, hsa-miR-6893-5p, hsa-miR-6069, hsa-miR-24-3p, hsa-miR-4443, hsa-miR-92a-3p,
hsa-miR-6808-5p, hsa-miR-4722-3p, hsa-miR-1827, hsa-miR-7157-5p, hsa-miR-6834-3p, hsa-miR-5088-3p, hsa-miR-548j-3p, hsa-miR-1914-5p, hsa-miR-3663-5p, hsa-miR-155-5p, hsa-miR-6780a-3p, hsa-miR-140-3p, hsa-miR-7111-3p, hsa-miR-2909, hsa-miR-197-3p, hsa-miR-6760-5p, hsa-miR-4534, hsa-miR-4275, hsa-miR-6727-3p, hsa-miR-548s, hsa-miR-3652, hsa-miR-765, hsa-miR-6890-3p, hsa-miR-6843-3p, hsa-miR-4280,
hsa-miR-4284, hsa-miR-4727-5p, hsa-miR-30e-5p, hsa-miR-548x-3p, hsa-miR-107, hsa-miR-138-5p, hsa-miR-513a-5p, hsa-miR-186-5p, hsa-miR-6833-3p, hsa-miR-6868-3p, hsa-miR-6765-3p, hsa-miR-6741-3p, hsa-miR-130b-5p, hsa-miR-6838-3p, hsa-miR-370-3p, hsa-miR-652-3p, hsa-miR-325, hsa-miR-498-5p, hsa-miR-6847-5p, hsa-miR-3977, hsa-miR-6809-3p, hsa-miR-661, hsa-miR-3622a-3p, hsa-miR-576-3p, hsa-miR-411-5p,
hsa-miR-6849-3p, hsa-miR-6131, hsa-miR-5001-3p, hsa-miR-4756-5p, hsa-miR-3714, hsa-miR-548am-3p, hsa-miR-204-5p, hsa-miR-4794, hsa-miR-6501-5p, hsa-miR-4726-3p, hsa-miR-6792-3p, hsa-miR-6505-3p, hsa-miR-548ar-3p, hsa-miR-6771-3p, hsa-miR-31-3p, hsa-miR-26b-5p, hsa-miR-548aq-3p, hsa-miR-4433a-3p, hsa-miR-30d-5p, hsa-miR-744-3p, hsa-miR-6881-3p, hsa-miR-6086, hsa-miR-124-3p, hsa-miR-142-3p, hsa-miR-1288-5p,
hsa-miR-3155a, hsa-miR-211-5p, hsa-miR-1910-3p, hsa-miR-4638-5p, hsa-miR-494-3p, hsa-miR-3942-3p, hsa-miR-122b-3p, hsa-miR-544b, hsa-miR-136-5p, hsa-miR-16-5p, hsa-miR-1976, hsa-miR-4633-5p, hsa-miR-548z, hsa-miR-877-3p, hsa-miR-3190-5p, hsa-miR-6832-5p, hsa-miR-4494, hsa-miR-1260a, hsa-miR-548ah-3p, hsa-miR-218-5p, hsa-miR-193b-3p, hsa-miR-4307, hsa-miR-6738-5p, hsa-miR-5582-3p, hsa-miR-5194,
hsa-miR-518c-5p, hsa-miR-1281, hsa-miR-516b-5p, hsa-let-7e-5p, hsa-miR-556-3p, hsa-miR-484, hsa-miR-3926, hsa-miR-7162-3p, hsa-miR-6736-3p, hsa-miR-548a-3p, hsa-miR-4768-5p
